GO term: locomotory exploration behavior
Species: Gallus gallus
Database: Gene Ontology annotations
Description: The specific movement from place to place of an organism in response to a novel environment.
Identifier: GO:0035641
Parent terms: is a locomotory behavior; is a exploration behavior
Aspect: biological process
Evidence codes: IEA electronic annotation

Genes annotated directly: involved in, IEA (4):
- CRBN (cereblon)
- LRRK2 (leucine rich repeat kinase 2)
- DRD4 (dopamine receptor D4)
- BLOC1S6 (biogenesis of lysosomal organelles complex 1 subunit 6)
